Organism: Danio rerio
Source: FishEnrichr library GO Biological Process 2018
Set type: genes annotated to a Gene Ontology biological process

Genes (10):
epb41l5, lin7a, lin7b, lin7c, lrrc40, lrrc59, pals1a, pdzd11, prkci, rras

Gene set: maintenance of apical/basal cell polarity (GO:0035090)
